Vitamin D-Dependent Rickets
Homo sapiens, Harmonizome dataset DisGeNET Gene-Disease Associations

Link: https://www.disgenet.org/browser/0/1/0/C3536984
Set type: disease
Association: gene-disease associations curated from genetic association studies
Measurement: genetic association by data aggregation from genome-wide association and other genetic association studies

Genes (57):
- SLC17A1 (solute carrier family 17 member 1)
- CYP3A4 (cytochrome P450 family 3 subfamily A member 4)
- SCG5 (secretogranin V)
- FRZB (frizzled related protein)
- ANOS1 (anosmin 1)
- SKA1 (spindle and kinetochore associated complex subunit 1)
- SOST (sclerostin)
- DMP1 (dentin matrix acidic phosphoprotein 1)
- CALCA (calcitonin related polypeptide alpha)
- TBPL1 (TATA-box binding protein like 1)
- SLC34A1 (solute carrier family 34 member 1)
- TRPV5 (transient receptor potential cation channel subfamily V member 5)
- DKK1 (dickkopf Wnt signaling pathway inhibitor 1)
- MUC1 (mucin 1, cell surface associated)
- SFTPA1 (surfactant protein A1)
- SFRP1 (secreted frizzled related protein 1)
- CYP2B6 (cytochrome P450 family 2 subfamily B member 6)
- TBX1 (T-box transcription factor 1)
- PRRT2 (proline rich transmembrane protein 2)
- COX8A (cytochrome c oxidase subunit 8A)
- KL (klotho)
- SLC34A3 (solute carrier family 34 member 3)
- RAPGEF5 (Rap guanine nucleotide exchange factor 5)
- PTRH1 (peptidyl-tRNA hydrolase 1 homolog)
- CYP27A1 (cytochrome P450 family 27 subfamily A member 1)
- SOX9 (SRY-box transcription factor 9)
- VDR (vitamin D receptor)
- BPI (bactericidal permeability increasing protein)
- NT5E (5'-nucleotidase ecto)
- FGF23 (fibroblast growth factor 23)
- AR (androgen receptor)
- GH1 (growth hormone 1)
- ENPP1 (ectonucleotide pyrophosphatase/phosphodiesterase 1)
- MMP13 (matrix metallopeptidase 13)
- PRKCA (protein kinase C alpha)
- AVPR2 (arginine vasopressin receptor 2)
- CTSK (cathepsin K)
- SPP1 (secreted phosphoprotein 1)
- CYP27B1 (cytochrome P450 family 27 subfamily B member 1)
- FGF2 (fibroblast growth factor 2)
- SMS (spermine synthase)
- FAM20C (FAM20C golgi associated secretory pathway kinase)
- CYP2R1 (cytochrome P450 family 2 subfamily R member 1)
- MEPE (matrix extracellular phosphoglycoprotein)
- ETFA (electron transfer flavoprotein subunit alpha)
- FDX1 (ferredoxin 1)
- CALCR (calcitonin receptor)
- CTNNB1 (catenin beta 1)
- TYRP1 (tyrosinase related protein 1)
- POTEF (POTE ankyrin domain family member F)
- L1CAM (L1 cell adhesion molecule)
- BGLAP (bone gamma-carboxyglutamate protein)
- ACTB (actin beta)
- CLCN5 (Cl-/H+ antiporter 5)
- PRKCB (protein kinase C beta)
- PHEX (phosphate regulating endopeptidase X-linked)
- PTH (parathyroid hormone)
